Organism: Homo sapiens
Source: Enrichr library PhenGenI Association 2021
Set type: genes mapped to variants associated with a trait
Resource: https://www.ncbi.nlm.nih.gov/gap/phegeni

Genes (69):
ADCY7 ADGRL2 ADRA1B AIMP1P2 ALDH7A1P4 ANKRD55 ATG16L1 ATP8A2P1 ATXN2L CARD9 CARINH CRB1 CYTL1 DAG1 DCTD ERAP2 FNBP1 FUT2 GMEB2 GPR35 GSDMB HNRNPA1P41 IGF2 IGF2-AS IL10
IL21-AS1 IL23R IL2RA INS-IGF2 JAK2 KEAP1 LDHAP1 LINC00460 LINC00603 LINC00892 LINC00993 LINC01250 LOC401478 LRRK2 LURAP1L LURAP1L-AS1 MAPRE1P1 MIR1305 MIR4772 MIR934 NKD1 NKX2-3 NPIPB6 PDE4A PHTF1
PTGER4 RNU4ATAC2P RPL23AP12 RPL35P9 RPS14P1 RPSAP64 SBK1 SLC25A28 SLC25A38P1 SLC9A4 SMAD3 SNORD61 SRRM1P3 STMN3 SUOX TNFSF15 ZMIZ1 ZNF365 ZPBP2

Set: Common Variable Immunodeficiency
